ZNF285 (zinc finger protein 285)
Homo sapiens, ChEA3 tissue library, muscle

Content: genes co-expressed with the factor in samples of this tissue

Co-expressed genes (300):
OR5T3, PCDHB1, OR8H2, RP11-313I2.13, SAG, GEMIN6, STK3, RP11-362I1.2, CREG2, PGM5P2, RPH3A, CTD-2521M24.4, OR6C65, MYO3B, CNR2, AC073065.3, ZBTB8B, ZNF716, RNFT2, ZNF971P, SLC13A5, OR9G4, OR4G1P, OR10C1, FAM227A,
SPINK9, PPIAL4G, CYP27C1, TAT, RP11-286N22.8, WDR31, POU2AF1, OR4G3P, RP5-1000K24.2, COX18, FAM221A, AC018717.2, SIAH3, PGBD4, ANKUB1, DNAAF1, OFCC1, ZNF490, CCR4, LYPD5, CYP2B6, MTND2P39, CCT6B, NME7, PABPC1P12,
SCIN, CD226, CYP4F8, CCDC90B, CCDC38, DNAH7, HERC2P8, NIBAN3, C4orf17, DDX25, SH2D3A, GOLGA6L22, AC008132.13, HERC2P5, OR5BN2P, TRIM73, IQCF3, PLA2G4D, PCDH11Y, SLC19A4P, RP11-153I24.5, MARVELD2, C2orf81, BCAS4, OR12D2,
OR52A1, TTLL9, SLC4A8, MZB1, HNF4GP1, OR4P1P, ZNF101, LTO1, ZNF26, SHC4, SLC4A1AP, ARHGAP15, PPP5D1P, MGAT4C, SSX3, SCLY, CRYBB2P1, NPFFR1, CTC-281F24.3, CA5A, LINC02898, GS1-54N10.1, ZKSCAN3, RP11-809N15.3, GNRHR2,
SLC9A4, IL5RA, AGBL4, NAALADL2, RP11-468N14.12, CCDC158, RFX4, HHLA1, MAB21L3, ADGRF1, HTN3, OR6C76, GDPGP1, RP11-749H20.3, KMO, TLR10, ACTR3C, MYT1L, AL354828.1, SLFN12L, KCNV1, OR2W1, CTD-2335L22.6, RP11-203I2.2, RP11-526D8.7,
CDH7, OR11A1, CFAP97D1, ADH4, GABRG3, CHRNA7, ZNF200, PCDHA4, EFCAB11, CFAP69, DCDC1, HYDIN, RP1-172B20.6, PACRGL, CCDC30, CCDC122, SLC25A3P1, CFAP221, ELL2P3, ZSCAN30, PCDHA9, OR2J1, C12orf43, RP11-557C9.1, RP11-697E23.1,
ORC4, MOBP, CCDC198, ZNF519, EPPIN, EIF4E, ZNF225, ZNF793, SLC9B1P4, KIR3DX1, GALR1, INTU, CDKL5, MTCYBP15, KSR2, OR7E94P, OR7D2, KLRD1, SEC14L3, POTEC, NOS2P3, GSTO2, IYD, SKINT1L, ZDHHC15,
ZIK1P1, ZNF527, PIWIL1, FAM228B, RP11-307A17.2, ANKRD30BP2, TCAF2, KIF6, STRC, XKR4, SRRM4, ZNF382, EXD1, RP4-551E13.2, TSLIG3C, LRRC74B, OPHN1, NWD1, CSMD3, NANOGP1, SLC24A2, KIAA2012, ELAVL4, MARVELD3, XKR9,
SACK1F, NTRK3, RP11-153M7.3, CCDC169, TBC1D8B, L2HGDH, HTN1, EYS, LCLAT1, SLC27A5, AP002962.1, MORC1, OR4A3P, HSFY1P1, ODF2L, FAM9B, OLA1P2, AC009313.2, TSPAN10, CEP43, RP11-74M13.4, AC105342.1, AMER2, CTB-95D12.1, ASB3,
GP2, CPXCR1, PARP15, TBC1D32, ADAD1, C4orf36, GJA10, NKAP, EFCAB6, RPS3AP17, AC008565.1, VN1R92P, RAD51D, AGGF1P9, BLOC1S6, HSD17B2, TMEM45A, RASEF, REXO1L1P, LLNLF-187D8.1, SLC35E3, TEX9, ABCC13, RP11-402K9.1, TMEM212,
FSIP2, PHKBP1, LDHAL6CP, XRCC2, ZNF766, RP11-169L17.3, ZNF713, CHIAP2, SHCBP1L, TRIM60P13, EFHC1, NXNL2, OLA1P3, UGT1A1, OR2AP1, FBXW10, MTRFR, ZNF471, TOGARAM2, VN1R31P, ZNF492, MIPOL1, TMPRSS11BNL, SLC26A8, ATP5MGL,
RGSL1, ZNF493, NANOG, RP11-15G8.1, INO80C, RP11-552J9.12, FRK, PXYLP1, TPK1, CYP2C9, NOPCHAP1, RP1-69B13.2, RP1-274L7.4, ALG11, SULT1B1, GLIPR1L2, PGBD2, SRD5A1, CFAP54, ARHGAP42P5, SLC6A20, ZNF665, MPLKIP, CYP46A1, CFHR4
